Gene list: spdef
Species: Homo sapiens
Database: Harmonizome dataset GeneRIF Biological Term Annotations
Description: SAM pointed domain containing ETS transcription factor. The protein encoded by this gene belongs to the ETS family of transcription factors. It is highly expressed in the prostate epithelial cells, and functions as an androgen-independent transactivator of prostate-specific antigen (PSA) promoter. Higher expression of this protein has also been reported in brain, breast, lung and ovarian tumors, compared to the corresponding normal tissues, and it shows better tumor-association than other cancer-associated molecules, making it a more suitable target for developing specific cancer therapies. Alternatively spliced transcript variants encoding different isoforms have been found for this gene. [provided by RefSeq, Nov 2011] (NCBI Entrez Gene Database, 25803)
Set type: biological term
Association: gene-biological term associations from literature-supported statements describing functions of genes
Measurement: association by literature curation

Genes (7):
IL13, KLF15, MMP7, MUC5AC, SNAI2, SPDEF, STAT6
